# positive regulation of proteolysis

Organism: Macaca mulatta
Source: Gene Ontology annotations
Aspect: biological process
Evidence codes: IBA biological aspect of ancestor; IEA electronic annotation

Any process that activates or increases the frequency, rate or extent of the hydrolysis of a peptide bond or bonds within a protein.

Genes annotated directly (1):
- STUB1 (STIP1 homology and U-box containing protein 1): involved in, IBA

Genes annotated directly: involved in, IEA (14):
ASPH, BAD, CAPN3, CASP8, CLN6, CYFIP2, FADD, HDAC2, IST1, OGT, PERP, TBC1D10A, TRIM32, ZNF346

Further genes annotated to more specific terms (27):
- ADAM8 (ADAM metallopeptidase domain 8)
- ADRA2A (adrenoceptor alpha 2A)
- ANXA2 (annexin A2)
- APOE (apolipoprotein E)
- ASTL (astacin like metalloendopeptidase)
- CCBE1 (collagen and calcium binding EGF domains 1)
- CLEC3B (C-type lectin domain family 3 member B)
- F12 (coagulation factor XII)
- GSK3B (glycogen synthase kinase 3 beta)
- GSN (gelsolin)
- HPN (hepsin)
- IFNG (interferon gamma)
- IL1B (interleukin 1 beta)
- MELTF (melanotransferrin)
- MYH9 (myosin heavy chain 9)
- NKD2 (NKD inhibitor of WNT signaling pathway 2)
- NLRC4 (NLR family CARD domain containing 4)
- NRDC (nardilysin convertase)
- PACSIN3 (protein kinase C and casein kinase substrate in neurons 3)
- PLGRKT (plasminogen receptor with a C-terminal lysine)
- RHBDD1 (rhomboid domain containing 1)
- SNX33 (sorting nexin 33)
- SNX9 (sorting nexin 9)
- SUFU (SUFU negative regulator of hedgehog signaling)
- TNF (tumor necrosis factor)
- TNFRSF1B (TNF receptor superfamily member 1B)
- TNP2 (transition protein 2)

Identifier: GO:0045862
Synonyms: positive regulation of peptidolysis; up regulation of proteolysis; up-regulation of proteolysis; upregulation of proteolysis
Parent terms: is a regulation of proteolysis; is a positive regulation of protein metabolic process
Regulates: positively regulates proteolysis
Child terms with annotated genes: positive regulation of protein processing (16); positive regulation of membrane protein ectodomain proteolysis (11)
